Organism: Drosophila melanogaster
Source: Gene Ontology annotations
Aspect: biological process
Evidence codes: IBA biological aspect of ancestor; IEA electronic annotation; IMP mutant phenotype; ISS sequence or structural similarity

Genes annotated directly (11):
- IntS10 (Integrator 10): involved in, IEA; IBA; ISS PMID:16239144
- IntS2 (Integrator 2): involved in, IEA; ISS PMID:16239144
- IntS3 (Integrator 3): involved in, ISS PMID:16239144
- IntS1 (Integrator 1): involved in, ISS PMID:16239144
- IntS4 (Integrator 4): involved in, IMP PMID:21078872; ISS PMID:16239144
- IntS8 (Integrator 8): involved in, ISS PMID:16239144
- IntS12 (Integrator 12): involved in, IEA; ISS PMID:16239144
- IntS6 (Integrator 6): involved in, ISS PMID:16239144
- IntS11 (Integrator 11): involved in, IBA; ISS PMID:16239144
- defl (deflated): involved in, IMP PMID:21078872; IEA; ISS PMID:16239144
- IntS9 (Integrator 9): involved in, IEA; ISS PMID:16239144

Further genes annotated to more specific terms (24):
CG1239, CG16790, Nop10, Nop60B, scaRNA:MeU2-C28, IntS14, NHP2, Mettl4, asun, scaRNA:MeU2-C41, Rrp42, omd, Ski6, Rrp4, Mtr3, bin3, Cdk8, scaRNA:MeU4-A65, Rrp6, Dis3, Rrp46, Rrp45, CycC, Rrp40

GO term: snRNA processing
Any process involved in the conversion of a primary small nuclear RNA (snRNA) transcript into a mature snRNA molecule. The primary function of snRNAs is processing pre-messenger RNA in the nucleus. They have also been shown to aid in the regulation of transcription factors (7SK RNA) or RNA polymerase II (B2 RNA), and maintaining the telomeres.
Identifier: GO:0016180
Synonyms: snRNA maturation; snRNA production
Parent terms: is a RNA processing; is a snRNA metabolic process
Child terms with annotated genes: snRNA 3'-end processing (24); snRNA modification (9)
